Organism: Saccharomyces cerevisiae S288C
Source: Gene Ontology annotations
Aspect: biological process
Evidence codes: IBA biological aspect of ancestor; IDA direct assay; IEA electronic annotation; IGI genetic interaction; IMP mutant phenotype; NAS non-traceable author statement

Genes annotated directly (63):
- BMS1 (GTPase BMS1): involved in, NAS PMID:15489292
- BUD21 (Bud21p): involved in, NAS PMID:15489292
- BUD22 (Bud22p): involved in, IMP PMID:20498295; IBA
- DIP2 (snoRNA-binding rRNA-processing protein DIP2): involved in, NAS PMID:15489292; NAS PMID:27354316; IBA
- ECM16 (ATP-dependent RNA helicase ECM16): involved in, NAS PMID:15489292
- EMG1 (18S rRNA pseudouridine methyltransferase): involved in, NAS PMID:15489292
- ENP1 (snoRNA-binding rRNA-processing protein ENP1): involved in, NAS PMID:15489292
- ENP2 (ribosome biosynthesis protein ENP2): involved in, NAS PMID:15489292
- FAF1 (Faf1p): involved in, NAS PMID:15489292
- FCF1 (rRNA-processing protein FCF1): involved in, NAS PMID:15489292
- FCF2 (Fcf2p): involved in, NAS PMID:15489292
- GEP3 (Gep3p): involved in, IMP PMID:22621929
- IMP3 (snoRNA-binding rRNA-processing protein IMP3): involved in, NAS PMID:15489292; NAS PMID:27354316
- IMP4 (snoRNA-binding rRNA-processing protein IMP4): involved in, NAS PMID:15489292; NAS PMID:27354316
- KRE33 (ribosome biosynthesis protein KRE33): involved in, NAS PMID:15489292
- KRR1 (ribosome biosynthesis protein KRR1): involved in, NAS PMID:15489292
- LCP5: involved in, NAS PMID:15489292
- LSM6 (U4/U6-U5 snRNP complex subunit LSM6): involved in, IMP PMID:19806183; IBA
- LSM7 (Sm-like protein LSM7): involved in, IMP PMID:19806183
- MPP10 (rRNA-processing protein MPP10): involved in, NAS PMID:15489292; NAS PMID:27354316
- NAN1 (Nan1p): involved in, NAS PMID:15489292; NAS PMID:27354316
- NOB1 (rRNA-binding endoribonuclease): acts upstream of or within, IDA PMID:12588997 | involved in, IDA PMID:19801658; IBA
- NOC4 (ribosome biosynthesis protein NOC4): involved in, NAS PMID:15489292
- NOP1 (rRNA methyltransferase NOP1): involved in, NAS PMID:15489292
- NOP14 (snoRNA-binding rRNA-processing protein NOP14): involved in, NAS PMID:15489292; IBA
- NOP56 (snoRNP complex protein NOP56): involved in, NAS PMID:15489292
- NOP58 (RNA-processing protein NOP58): involved in, NAS PMID:15489292
- PNO1 (Pno1p): involved in, NAS PMID:15489292
- PRP43 (DEAH-box ATP-dependent RNA helicase PRP43): involved in, IGI with LTV1 PMID:19801658
- PWP2 (snoRNA-binding rRNA-processing protein PWP2): involved in, NAS PMID:15489292; NAS PMID:27354316
- RCL1 (rRNA-processing endoribonuclease): involved in, NAS PMID:15489292
- ROK1 (RNA-dependent ATPase ROK1): involved in, IDA PMID:23630256; IEA; IBA
- RPS12 (40S ribosomal protein eS12 RPS12): involved in, IMP (part of ribosomal small subunit assembly; part of maintenance of translational fidelity) PMID:32408794
- RPS14B (40S ribosomal protein uS11 RPS14B): involved in, IMP PMID:15125836
- RPS29A (40S ribosomal protein uS14 RPS29A): acts upstream of or within, IMP PMID:40884398
- RPS29B (40S ribosomal protein uS14 RPS29B): acts upstream of or within, IMP PMID:40884398
- RPS5 (40S ribosomal protein uS7 RPS5): involved in, IMP PMID:20419091
- RRP5 (Rrp5p): involved in, NAS PMID:15489292; IDA PMID:23630256
- RRP7 (Rrp7p): involved in, NAS PMID:15489292
- RRP9 (ribosomal RNA-processing protein RRP9): involved in, NAS PMID:15489292
- SAS10 (rRNA-processing protein SAS10): involved in, NAS PMID:15489292
- SNU13 (RNA binding protein SNU13): involved in, NAS PMID:15489292; IBA
- SOF1 (rRNA-processing protein SOF1): involved in, NAS PMID:15489292
- SQS1 (Sqs1p): involved in, IGI with LTV1 PMID:19801658; IGI with LTV1 PMID:19927118
- TRM112 (RNA methylation protein TRM112): involved in, IMP PMID:22956767; IBA
- TSR3 (ribosome biogenesis protein TSR3): involved in, IMP PMID:19806183
- TSR4: involved in, IMP PMID:19806183; IBA
- UTP10 (snoRNA-binding rRNA-processing protein UTP10): involved in, NAS PMID:15489292; NAS PMID:27354316
- UTP11 (rRNA-processing protein UTP11): involved in, NAS PMID:15489292
- UTP13 (U3 snoRNA-associated protein UTP13): involved in, NAS PMID:15489292; NAS PMID:27354316
- UTP14 (Utp14p): involved in, NAS PMID:15489292
- UTP15 (snoRNA-binding rRNA-processing protein UTP15): involved in, NAS PMID:15489292; NAS PMID:27354316
- UTP18 (Utp18p): involved in, NAS PMID:15489292; NAS PMID:27354316
- UTP20 (Utp20p): involved in, NAS PMID:15489292
- UTP21 (rRNA-processing protein UTP21): involved in, NAS PMID:15489292; NAS PMID:27354316
- UTP22 (rRNA-processing protein UTP22): involved in, NAS PMID:15489292
- UTP30 (Utp30p): involved in, NAS PMID:15489292
- UTP4: involved in, NAS PMID:15489292; NAS PMID:27354316
- UTP5 (Utp5p): involved in, NAS PMID:15489292; NAS PMID:27354316
- UTP6 (snoRNA-binding rRNA-processing protein UTP6): involved in, NAS PMID:15489292; NAS PMID:27354316
- UTP7 (Utp7p): involved in, NAS PMID:15489292
- UTP8 (Utp8p): involved in, NAS PMID:15489292; NAS PMID:27354316
- UTP9 (Utp9p): involved in, NAS PMID:15489292; NAS PMID:27354316

Genes annotated directly: involved in, IBA (6):
RPS19B, RPS28A, RPS28B, RIO2, RPS19A, RIO1

Complexes and other annotated entities (4):
- MPP10 complex: involved in, NAS PMID:27354316
- Small ribosomal subunit processome: involved in, NAS PMID:15489292
- UTP-A complex: involved in, NAS PMID:27354316
- UTP-B complex: involved in, NAS PMID:27354316

Further genes annotated to more specific terms (66):
- BFR2 (rRNA-processing protein BFR2)
- BUD23 (18S rRNA (guanine1575-N7)-methyltransferase)
- CDC4 (SCF ubiquitin ligase complex subunit CDC4)
- DBP8 (ATP-dependent RNA helicase DBP8)
- DHR2 (RNA helicase)
- DIM1 (putative dimethyladenosine transferase)
- EFG1 (Efg1p)
- ESF2 (RNA-binding ATPase activator ESF2)
- FAL1 (ATP-dependent RNA helicase FAL1)
- FAP7 (nucleoside-triphosphatase)
- FUN12 (translation initiation factor eIF5B)
- FYV7 (Fyv7p)
- HAS1 (ATP-dependent RNA helicase HAS1)
- HCR1 (translation initiation factor eIF3 core subunit j)
- HRA1 (ncRNA)
- KRI1 (Kri1p)
- LOC1 (Loc1p)
- MRD1 (RNA-binding ribosome biosynthesis protein MRD1)
- NOP19 (Nop19p)
- NOP7 (mRNA-binding ribosome synthesis protein NOP7)
- NOP9 (RNA-binding RNA processing protein NOP9)
- POP1 (ribonuclease P/MRP protein subunit POP1)
- RPS0A (40S ribosomal protein uS2 RPS0A)
- RPS0B (40S ribosomal protein uS2 RPS0B)
- RPS11A (40S ribosomal protein uS17 RPS11A)
- RPS11B (40S ribosomal protein uS17 RPS11B)
- RPS13 (40S ribosomal protein uS15 RPS13)
- RPS14A (40S ribosomal protein uS11 RPS14A)
- RPS16A (40S ribosomal protein uS9 RPS16A)
- RPS16B (40S ribosomal protein uS9 RPS16B)
- RPS18A (40S ribosomal protein uS13 RPS18A)
- RPS18B (40S ribosomal protein uS13 RPS18B)
- RPS1A (40S ribosomal protein eS1 RPS1A)
- RPS1B (40S ribosomal protein eS1 RPS1B)
- RPS20 (40S ribosomal protein uS10 RPS20)
- RPS21A (40S ribosomal protein eS21 RPS21A)
- RPS21B (40S ribosomal protein eS21 RPS21B)
- RPS23A (40S ribosomal protein uS12 RPS23A)
- RPS23B (40S ribosomal protein uS12 RPS23B)
- RPS24A (40S ribosomal protein eS24 RPS24A)
- RPS24B (40S ribosomal protein eS24 RPS24B)
- RPS27A (40S ribosomal protein eS27 RPS27A)
- RPS27B (40S ribosomal protein eS27 RPS27B)
- RPS31 (ubiquitin-40S ribosomal protein eS31 RPS31 fusion protein)
- RPS6A (40S ribosomal protein eS6 RPS6A)
- RPS6B (40S ribosomal protein eS6 RPS6B)
- RPS8A (40S ribosomal protein eS8 RPS8A)
- RPS8B (40S ribosomal protein eS8 RPS8B)
- RPS9A (40S ribosomal protein uS4 RPS9A)
- RPS9B (40S ribosomal protein uS4 RPS9B)
- RRP12 (mRNA-binding protein RRP12)
- RRP3 (RNA-dependent ATPase RRP3)
- RRP36 (rRNA-processing protein RRP36)
- RRS1 (ribosome biogenesis protein RRS1)
- SGD1 (Sgd1p)
- SLX9 (Slx9p)
- SNI445 (ribosome assembly factor SNI445)
- SNR10 (ncRNA)
- SNR128 (ncRNA)
- SNR17A (ncRNA)
- SNR17B (ncRNA)
- TOM1 (E3 ubiquitin-protein ligase TOM1)
- TSR1
- TSR2 (Tsr2p)
- UTP23 (rRNA-binding ribosome biosynthesis protein UTP23)
- UTP25 (rRNA-binding ribosome biosynthesis protein UTP25)

GO term: maturation of SSU-rRNA
Any process involved in the maturation of a precursor Small SubUnit (SSU) ribosomal RNA (rRNA) molecule into a mature SSU-rRNA molecule.
Identifier: GO:0030490
Synonyms: SSU-rRNA maturation
Parent terms: is a rRNA processing; part of ribosomal small subunit biogenesis
Child terms with annotated genes: maturation of SSU-rRNA from tricistronic rRNA transcript (SSU-rRNA, 5.8S rRNA, LSU-rRNA) (109); maturation of SSU-rRNA from tricistronic rRNA transcript (SSU-rRNA, LSU-rRNA,5S) (1); rRNA acetylation involved in maturation of SSU-rRNA (2)
